HOXB13
Homo sapiens, Harmonizome dataset Pathway Commons Protein-Protein Interactions

homeobox B13. This gene encodes a transcription factor that belongs to the homeobox gene family. Genes of this family are highly conserved among vertebrates and essential for vertebrate embryonic development. This gene has been implicated to play a role in fetal skin development and cutaneous regeneration. In mice, a similar gene was shown to exhibit temporal and spatial colinearity in the main body axis of the embryo, but was not expressed in the secondary axes, which suggests functions in body patterning along the axis. This gene and other HOXB genes form a gene cluster at chromosome the 17q21-22 region. [provided by RefSeq, Jul 2008] (NCBI Entrez Gene Database, 10481)

Link: http://www.ncbi.nlm.nih.gov/gene/10481
Set type: interacting protein
Association: protein-protein associations from low-throughput or high-throughput protein-protein interaction data
Measurement: association by data aggregation

Genes (9):
ALX4, EED, ELK1, HOXD4, IRF4, MEIS1, POU2F1, RNF2, ZNF490
